Organism: Homo sapiens
Source: Harmonizome dataset KEGG Pathways
Set type: pathway
Association: protein-pathway associations from curated pathways
Measurement: association by literature curation

Genes (16):
- ALDH1L1 (aldehyde dehydrogenase 1 family member L1)
- AMT (aminomethyltransferase)
- ATIC (5-aminoimidazole-4-carboxamide ribonucleotide formyltransferase/IMP cyclohydrolase)
- DHFR (dihydrofolate reductase)
- FTCD (formimidoyltransferase cyclodeaminase)
- GART (phosphoribosylglycinamide formyltransferase, phosphoribosylglycinamide synthetase, phosphoribosylaminoimidazole synthetase)
- MTFMT (mitochondrial methionyl-tRNA formyltransferase)
- MTHFD1 (methylenetetrahydrofolate dehydrogenase, cyclohydrolase and formyltetrahydrofolate synthetase 1)
- MTHFD1L (methylenetetrahydrofolate dehydrogenase (NADP+ dependent) 1 like)
- MTHFD2 (methylenetetrahydrofolate dehydrogenase (NADP+ dependent) 2, methenyltetrahydrofolate cyclohydrolase)
- MTHFR (methylenetetrahydrofolate reductase)
- MTHFS (methenyltetrahydrofolate synthetase)
- MTR (5-methyltetrahydrofolate-homocysteine methyltransferase)
- SHMT1 (serine hydroxymethyltransferase 1)
- SHMT2 (serine hydroxymethyltransferase 2)
- TYMS (thymidylate synthetase)

Gene set: one carbon pool by folate
Link: http://www.genome.jp/kegg/pathway/hsa/hsa00670.html
